# xenobiotic transport across blood-brain barrier

Organism: Bos taurus
Source: Gene Ontology annotations
Aspect: biological process
Evidence codes: IBA biological aspect of ancestor; IEA electronic annotation

The directed movement of a xenobiotic through the blood-brain barrier.

Genes annotated directly (1):
- ABCG2 (ATP binding cassette subfamily G member 2): involved in, IEA; IBA

Identifier: GO:1990962
Parent terms: is a xenobiotic transport; is a transport across blood-brain barrier
